Organism: Mus musculus
Source: miEAA, miRWalk GO mature

microRNAs (20):
mmu-miR-149-5p mmu-miR-19b-3p mmu-miR-107-3p mmu-let-7b-5p mmu-miR-297a-5p mmu-miR-29a-3p mmu-miR-541-5p mmu-miR-17-5p mmu-miR-30e-5p mmu-miR-29b-3p mmu-miR-324-3p mmu-miR-181a-5p mmu-miR-103-3p mmu-miR-340-5p mmu-miR-29c-3p mmu-miR-425-5p mmu-miR-26a-5p mmu-miR-24-3p mmu-miR-15a-5p mmu-miR-301b-3p

microRNA set: GO0006641 triglyceride metabolic process
